Organism: Homo sapiens
Source: Harmonizome dataset CCLE Cell Line Gene CNV Profiles
Set type: cell line
Association: gene-cell line associations by copy number variation of gene across cell lines
Measurement: copy number variation by microarray

High copy number (29):
- DYNC2I1 (dynein 2 intermediate chain 1)
- THADA (THADA armadillo repeat containing)
- SULT2B1 (sulfotransferase family 2B member 1)
- HOMER2 (homer scaffold protein 2)
- GSTT2B (glutathione S-transferase theta 2B)
- CRYBB2P1 (crystallin beta B2 pseudogene 1)
- IGLL3P (immunoglobulin lambda like polypeptide 3, pseudogene)
- RSRP1 (arginine and serine rich protein 1)
- LRP5L (LDL receptor related protein 5 like (pseudogene))
- NOMO3 (NODAL modulator 3)
- KIR2DL1 (killer cell immunoglobulin like receptor, two Ig domains and long cytoplasmic tail 1)
- CENPBD2P (CENPB DNA-binding domains containing 2, pseudogene)
- MZF1 (myeloid zinc finger 1)
- LOC100131691
- KIR2DS4 (killer cell immunoglobulin like receptor, two Ig domains and short cytoplasmic tail 4 (gene/pseudogene))
- GALNT15 (polypeptide N-acetylgalactosaminyltransferase 15)
- KIR3DL2 (killer cell immunoglobulin like receptor, three Ig domains and long cytoplasmic tail 2)
- ALPP (alkaline phosphatase, placental)
- GSTM2 (glutathione S-transferase mu 2)
- POMZP3 (POM121 and ZP3 fusion)
- THOC3 (THO complex subunit 3)
- FSCB (fibrous sheath CABYR binding protein)
- CROCC (ciliary rootlet coiled-coil, rootletin)
- OR2T35 (olfactory receptor family 2 subfamily T member 35 (gene/pseudogene))
- CCL3L3 (C-C motif chemokine ligand 3 like 3)
- CCL3L1 (C-C motif chemokine ligand 3 like 1)
- CCL4L2 (C-C motif chemokine ligand 4 like 2)
- CCL4L1 (C-C motif chemokine ligand 4 like 1)
- SHOX (SHOX homeobox)

Low copy number (213):
LOC100506207 PRKCA RBPJ SRRM3 ARHGAP39 FGF14-IT1 ZMYND11 APCDD1L-DT POTEH FUT9 FRY NAMPT LINC01014 INSR UTRN FGF14 TMEM135 GRIP1 SIL1 ADAM6 DAZ2 ELOVL6 POLA1 ATP9B DAPK1
MSTO2P DAP3 ENTPD3 FGF1 ANKRD30BP2 HDGFL1 KLHL1 ENTPD3-AS1 LINC00469 RAD51B KAAG1 MRS2 ALDH5A1 NRSN1 ZNF322 ABT1 C6orf62 TDP2 ACOT13 H3C8 H2BC10 H4C6 H2BC9 H3C7 H4C7
H2AC4 HCG11 HMGN4 BTN1A1 LOC285819 BTN3A2 BTN2A2 BTN2A3P H2AC2P SLC17A4 SLC17A1 BTN3A3 SCARNA27 EEF1E1 EEF1E1-BLOC1S5 BLOC1S5 PIP5K1P1 CATSPER2 NRN1 GMNN KIAA0319 HULC SLC35B3 NBAT1 PRL
RIPOR2 H3C2 H4C2 H3C1 H1-1 SLC17A2 H4C1 TRIM38 H4C8 H1-2 BTN3A1 SLC17A3 H2AC1 H2BC1 CMAHP SOX4 SCGN TXNDC5 SMIM13 ERVFRD-1 ID4 LOC100130357 SIRT5 TBC1D7 NOL7
RANBP9 SNRNP48 RNF182 FAM217A FAM50B BMP6 NHLRC1 TPMT PPP1R3G SSR1 MIR3691 RIOK1 RREB1 CAGE1 DSG3 RNF144B H1-3 ELOVL2 MAK TMEM14B TMEM170B LINC00226 HFE H4C3 H1-6
MCUR1 CD83 SLC25A33 ECI2 PRP4K RBM24 KDM1B KIF13A DEK DSP TUBB2B LINC01011 TUBB2A LOC100507194 HTATSF1P2 NQO2 RPP40 PRB2 FAM8A1 NUP153 BPHL RIPK1 MIR548A1 H3C6 CD24
LY86 TMEM14C GFOD1 TEX56P MIR4645 SERPINB9P1 SERPINB9 SERPINB6 GPLD1 CKMT1A CDYL H2BC4 H2AC6 H2AC8 H2BC8 EDN1 PAK1IP1 LINC00518 MIR5689 TFAP2A TFAP2A-AS1 MIR4639 MYLIP RPL23AP7 PKD1P1
BTN2A1 H4C4 H2BC6 H4C5 H3C4 H2AC7 H2BC7 GCM2 GMPR PXDC1 H1-4 SERPINB1 ADTRP HIVEP1 LY86-AS1 LYRM4 H2BC3 H3C3 H2BC5 WRNIP1 CAP2 LINC01600 FOXC1 F13A1 DTNBP1
SYCP2L C6orf52 TYW1 ZNF705G E2F3 ELOVL2-AS1 NEDD9 HUS1B FOXQ1 FOXF2 GCNT2 IRF4 MBOAT1

Set: EB2
disease: Burkitts lymphoma (B lymphocyte primary) (Cell Line Ontology, CLO_0002873)
